nucleotide-binding oligomerization domain containing 1 signaling pathway
Bos taurus, Gene Ontology annotations

The series of molecular signals initiated by the binding of a ligand (such as a bacterial peptidoglycan) to a cytoplasmic nucleotide-binding oligomerization domain containing 1 (NOD1) protein receptor, and ending with regulation of a downstream cellular process.

Identifier: GO:0070427
Synonyms: NOD1 signaling pathway; nucleotide-binding oligomerization domain containing 1 signalling pathway
Parent terms: is a nucleotide-binding domain, leucine rich repeat containing receptor signaling pathway
Aspect: biological process
Evidence codes: IEA electronic annotation

Genes annotated directly (2):
- RIPK2 (receptor interacting serine/threonine kinase 2): involved in, IEA
- NOD1 (nucleotide binding oligomerization domain containing 1): involved in, IEA
